Organism: Homo sapiens
Source: Enrichr library ARCHS4 TFs Coexp
Set type: genes whose expression correlates most with the named gene across public RNA-seq samples
Resource: http://amp.pharm.mssm.edu/archs4

Genes (299):
ABCB9, AC012314.1, AC012314.2, AC012314.3, AC012314.4, AC012314.5, AC012314.6, AC090498.1, AC093698.1, AC104532.2, AC107982.4, ANAPC11, APRT, ARL16, ARV1, ATP5MC1, ATP5MC2, ATP5ME, ATP5MJ, ATP5PF, ATP5PO, ATP6V1F, AUP1, BCRP3, BOLA2,
BOLA2B, BOLA3, BRK1, C12orf43, C12orf57, C19orf53, C1orf122, C2orf81, CAVIN3, CD320, CD63, CDKL2, CDKN2A, CENPH, CERS4, CH17-262O2.2, CHCHD2, CHCHD2P8, CHCHD3, CHCHD6, CHLSN, CHMP4A, CISD1, CMTM7, COA3,
COMMD4, COX17, COX5B, COX6B1, COX7A2, COX7B, COX7C, COX8A, COXFA4, CTC-487M23.8, CTD-2568A17.1, CTD-3018O17.5, CUTA, DAD1, DCTPP1, DHRS4, DMAC1, DNAJC19, DOC2A, DYNLT2B, ECI1, ELOB, EMC6, EMX2, ENY2,
ETFB, EXOSC3, EXOSC4, FAM174C, FAM177A1, FAM86KP, FDPS, FIS1, FLYWCH2, FMC1, G6PC3, GADD45GIP1, GAPDHP58, GFOD2, GSTZ1, GTF2H5, HCFC1R1, HIKESHI, HMGB1P31, HMGN3, HSD17B10, HSPE1P6, IFI27L2, IGFBP6, IGHVII-30-43,
ISCA2, JOSD2, JSRP1, KCNK15, KGD4, KLB, LAMTOR1, LAMTOR2, LGALS3, LSM2, LSM7, MALSU1, MCAT, MDK, METTL2A, METTL5, MFAP2, MICOS13, MIF, MMACHC, MRPL11, MRPL12, MRPL20, MRPL23, MRPL36,
MRPL42P4, MRPL43, MRPL52, MRPS11, MRPS12, MRPS17, MRPS6, MZT2B, NAA38, NDUFA11, NDUFA2, NDUFA3, NDUFA7, NDUFAF3, NDUFB10, NDUFB2, NDUFB4P1, NDUFB6, NDUFB7, NDUFC1, NDUFS5, NDUFS6, NDUFS7, NDUFS8, NDUFV3,
NHP2, NICOL1, NLE1, NME2, NSRP1, NTHL1, NUBP2, NUPR1, OTUB1, PAX4, PBLD, PDCD5, PET100, PEX14, PEX16, PFDN2, PHPT1, PIN1, PMF1, PODNL1, POLE4, POLR2F, POLR2I, POLR2L, POLR3K,
POMP, POP5, POU4F2, PRKAR1AP1, PRSS27, PSMD10, PSMG4, PTMS, PUSL1, RABAC1, RANGRF, RBX1, RHOT1P1, RNASEH2C, RNF7, RP11-170N16.1, RP11-196G11.1, RP11-286N22.8, RP11-416L21.1, RP11-561C5.4, RP11-586D19.1, RP11-638I2.10, RP11-83J16.3, RP11-84O12.2, RP11-977G19.10,
RP3-399J4.2, RP4-539M6.19, RP5-878I13.1, RPA3, RPL12P21, RPL12P43, RPL26P30, RPL35, RPL36, RPL36AP45, RPL36P16, RPL38P3, RPL3P4, RPL7P59, RPLP0, RPLP1, RPLP2, RPP21, RPS15, RPS15AP6, RPS19, RPS27L, RPS27P14, RPS28, RPS2P7,
RPS9, RPSAP17, RPUSD3, RTRAF, SCAMP4, SCNN1D, SELENOH, SELENOM, SERF1A, SERF1B, SERF2, SF3B5, SLC22A9, SLIRP, SMIM11B, SNRPC, SNRPD1, SNRPF, SNRPG, SNU13, SOD1, SPATA21, SPRED3, SPRYD4, SRD5A3,
STK3, STOML2, STRA13, STX8, TATDN1, TGM7, THY1, TIMM10, TIMM13, TIMM8B, TM7SF2, TMA7, TMEM101, TMEM11, TMEM186, TMEM187, TMEM223, TMEM258, TMEM266, TP53TG3C, TPGS1, TRAPPC5, TRMT112, TSLIG3C, TSPO,
TUBAP2, TVP23A, UBE2L5, UFSP1, UQCC5, UQCR10, UQCR11, UQCRQ, URM1, UROS, USP9YP3, VAMP5, VWA5B1, WDR83OS, ZMAT5, ZNF233, ZNF556, ZNF576, ZNF579, ZNF652P1, ZNF785, ZNRD2, ZSWIM1, ZSWIM7

Set: ZNF771 human tf ARCHS4 coexpression
